Organism: Mus musculus
Source: Enrichr library CellMarker 2024
Set type: marker genes of a cell type
Resource: http://bio-bigdata.hrbmu.edu.cn/CellMarker/

Genes (10):
Casp4 Dgkh Gpr83 Mylk NR1I4 Pde1a Peli2 Pknox2 Sez6 St18

Set: Rheaume Et al.Nat Commun.7 Retina Mouse
